# CHPF

Organism: Homo sapiens
Source: Harmonizome dataset Pathway Commons Protein-Protein Interactions
Set type: interacting protein
Association: protein-protein associations from low-throughput or high-throughput protein-protein interaction data
Measurement: association by data aggregation

chondroitin polymerizing factor.  (NCBI Entrez Gene Database, 79586)

Genes (18):
ARHGEF5, BCAN, BGN, BTRC, CSPG4, CSPG5, DCN, EXOSC10, EXOSC6, FBXO6, NCAN, NKX3-1, PIN1, PRKN, SKIL, SMAD9, UBC, VCAN

Link: http://www.ncbi.nlm.nih.gov/gene/79586
